# GOBP_RESOLUTION_OF_DNA_RECOMBINATION_INTERMEDIATES

Organism: Homo sapiens
Source: MSigDB 2026.2.Hs, GO biological process

resolution of DNA recombination intermediates

Members (8):
BLM, EME1, RMI2, GEN1, TOP3A, MUS81, XRCC3, RMI1

Exact source: GO:0071139
